Rhinolophus monoceros: curated Gene Ontology annotations
Source: UniProt-GOA
Evidence codes: ISS sequence or structural similarity

NADH dehydrogenase (ubiquinone) activity (molecular function, GO:0008137)
- MT-ND4L (NADH-ubiquinone oxidoreductase chain 4L): enables, ISS

mitochondrial inner membrane (cellular component, GO:0005743)
- MT-CYB (Cytochrome b): located in, ISS
- MT-ND4L: located in, ISS

respiratory chain complex I (cellular component, GO:0045271)
- MT-ND4L: part of, ISS
